Transcription factor: FLI1 (Fli-1 proto-oncogene, ETS transcription factor) (part 2 of 5)
Species: Homo sapiens
Database: TFLink, small- and large-scale evidence

Targets, continued:
CTDSPL, CTDSPL2, CTF1, CTH, CTHRC1, CTIF, CTLA4, CTNNA1, CTNNA2, CTNNAL1, CTNNB1, CTNNBIP1, CTNNBL1, CTNND1, CTNND2, CTNS, CTPS1, CTPS2, CTR9, CTRB2, CTRC, CTRL, CTSA, CTSB, CTSC,
CTSD, CTSE, CTSF, CTSG, CTSH, CTSK, CTSL, CTSO, CTSS, CTSV, CTSW, CTSZ, CTTN, CTTNBP2, CTTNBP2NL, CTU1, CTU2, CTXN1, CTXN2, CTXND1, CTXND2, CUBN, CUEDC1, CUEDC2, CUL1,
CUL2, CUL3, CUL4A, CUL4B, CUL5, CUL7, CUL9, CUTA, CUTC, CUX1, CUX2, CWC15, CWC22, CWC25, CWC27, CWF19L1, CWF19L2, CWH43, CX3CL1, CX3CR1, CXADR, CXCL1, CXCL11, CXCL12, CXCL13,
CXCL14, CXCL16, CXCL2, CXCL3, CXCL5, CXCL6, CXCL8, CXCR1, CXCR2, CXCR3, CXCR4, CXCR5, CXCR6, CXorf38, CXorf58, CXorf65, CXXC1, CXXC4, CXXC5, CYB561, CYB561A3, CYB561D1, CYB561D2, CYB5A, CYB5B,
CYB5D1, CYB5D2, CYB5R1, CYB5R2, CYB5R3, CYB5R4, CYB5R5, CYBA, CYBB, CYBC1, CYBRD1, CYC1, CYCS, CYFIP1, CYFIP2, CYGB, CYLD, CYP11A1, CYP17A1, CYP19A1, CYP1A1, CYP1B1, CYP20A1, CYP24A1, CYP26A1,
CYP26B1, CYP27A1, CYP27B1, CYP27C1, CYP2A7, CYP2B6, CYP2D6, CYP2D7, CYP2E1, CYP2F1, CYP2J2, CYP2R1, CYP2S1, CYP2U1, CYP2W1, CYP39A1, CYP3A4, CYP3A43, CYP3A7, CYP46A1, CYP4B1, CYP4F11, CYP4F12, CYP4F2, CYP4F22,
CYP4F3, CYP4F8, CYP4V2, CYP51A1, CYP7B1, CYREN, CYRIA, CYRIB, CYS1, CYSLTR1, CYSLTR2, CYSRT1, CYSTM1, CYTH1, CYTH2, CYTH3, CYTH4, CYTIP, CYTL1, CYYR1, CZIB, D2HGDH, DAAM1, DAB1, DAB2,
DAB2IP, DACH1, DACT1, DACT3, DAD1, DAG1, DAGLA, DAGLB, DALRD3, DAND5, DAO, DAP, DAP3, DAPK1, DAPK2, DAPK3, DAPL1, DAPP1, DARS1, DARS2, DAW1, DAXX, DAZAP1, DAZAP2, DAZL,
DBF4, DBF4B, DBH, DBI, DBN1, DBNDD1, DBNDD2, DBNL, DBP, DBR1, DBT, DBX2, DCAF1, DCAF10, DCAF11, DCAF12, DCAF12L1, DCAF13, DCAF15, DCAF16, DCAF17, DCAF4, DCAF4L1, DCAF4L2, DCAF5,
DCAF6, DCAF7, DCAF8, DCAF8L2, DCAKD, DCBLD1, DCBLD2, DCC, DCDC2, DCDC2B, DCDC2C, DCHS1, DCHS2, DCK, DCLK1, DCLK2, DCLK3, DCLRE1A, DCLRE1B, DCLRE1C, DCN, DCP1A, DCP1B, DCP2, DCPH1,
DCPS, DCST2, DCSTAMP, DCT, DCTD, DCTN1, DCTN2, DCTN3, DCTN4, DCTN5, DCTN6, DCTPP1, DCUN1D1, DCUN1D2, DCUN1D3, DCUN1D4, DCUN1D5, DCXR, DDA1, DDAH1, DDAH2, DDB1, DDB2, DDC, DDHD1,
DDHD2, DDI2, DDIAS, DDIT3, DDIT4, DDN, DDO, DDOST, DDR1, DDR2, DDX1, DDX10, DDX11, DDX17, DDX18, DDX19A, DDX19B, DDX20, DDX21, DDX23, DDX24, DDX25, DDX27, DDX28, DDX31,
DDX39A, DDX39B, DDX3X, DDX4, DDX41, DDX42, DDX43, DDX46, DDX47, DDX49, DDX5, DDX50, DDX51, DDX52, DDX54, DDX55, DDX56, DDX59, DDX6, DDX60, DDX60L, DEAF1, DECR1, DECR2, DEDD,
DEDD2, DEF6, DEF8, DEFA3, DEFA4, DEFA6, DEFB1, DEFB134, DEFB135, DEGS1, DEGS2, DEK, DELE1, DELEC1, DEMA1, DENND10, DENND11, DENND1A, DENND1B, DENND1C, DENND2A, DENND2B, DENND2C, DENND2D, DENND3,
DENND4A, DENND4B, DENND4C, DENND5A, DENND5B, DENND6A, DENND6B, DENR, DEPDC1, DEPDC1B, DEPDC4, DEPDC5, DEPDC7, DEPP1, DEPTOR, DERA, DERL1, DERL2, DERL3, DERPC, DES, DESI1, DESI2, DET1, DEXI,
DFFA, DFFB, DGAT1, DGAT2, DGAT2L6, DGCR2, DGCR6L, DGCR8, DGKA, DGKB, DGKD, DGKE, DGKG, DGKH, DGKI, DGKK, DGKQ, DGKZ, DGLUCY, DGUOK, DHCR24, DHCR7, DHDDS, DHDH, DHFR,
DHFR2, DHH, DHODH, DHPS, DHRS1, DHRS11, DHRS12, DHRS13, DHRS3, DHRS4, DHRS4L2, DHRS7, DHRS7B, DHRS7C, DHRS9, DHRSX, DHTKD1, DHX15, DHX16, DHX29, DHX30, DHX32, DHX33, DHX34, DHX35,
DHX36, DHX37, DHX38, DHX40, DHX57, DHX58, DHX8, DHX9, DIABLO, DIAPH1, DIAPH2, DIAPH3, DICER1, DIDO1, DIMT1, DIO1, DIO2, DIO3, DIP2A, DIP2B, DIP2C, DIPK1A, DIPK1B, DIPK1C, DIPK2A,
DIPK2B, DIRAS1, DIRAS2, DIS3, DIS3L, DIS3L2, DISC1, DISP1, DISP2, DISP3, DIXDC1, DKC1, DKFZp434P228, DKK1, DKK2, DKK3, DKK4, DKKL1, DLAT, DLC1, DLD, DLEC1, DLEU1, DLEU7, DLG1,
DLG2, DLG3, DLG4, DLG5, DLGAP1, DLGAP2, DLGAP3, DLGAP4, DLGAP5, DLK1, DLK2, DLL1, DLL3, DLL4, DLST, DLX1, DLX2, DLX3, DLX4, DLX5, DLX6, DMAC2, DMAC2L, DMAP1, DMC1,
DMD, DMGDH, DMKN, DMPK, DMRT1, DMRT2, DMRTA1, DMRTA2, DMRTB1, DMRTC2, DMTF1, DMTN, DMWD, DMXL1, DMXL2, DNA2, DNAAF1, DNAAF10, DNAAF11, DNAAF19, DNAAF2, DNAAF3, DNAAF4, DNAAF5, DNAAF8,
DNAAF9, DNAH1, DNAH10, DNAH10OS, DNAH11, DNAH14, DNAH17, DNAH2, DNAH3, DNAH6, DNAH7, DNAH8, DNAH9, DNAI1, DNAI2, DNAI3, DNAI4, DNAI7, DNAJA1, DNAJA2, DNAJA3, DNAJA4, DNAJB1, DNAJB11, DNAJB12,
DNAJB13, DNAJB14, DNAJB2, DNAJB4, DNAJB5, DNAJB6, DNAJB8, DNAJB9, DNAJC1, DNAJC10, DNAJC11, DNAJC12, DNAJC13, DNAJC14, DNAJC16, DNAJC17, DNAJC18, DNAJC19, DNAJC2, DNAJC21, DNAJC22, DNAJC24, DNAJC25, DNAJC25-GNG10, DNAJC27,
DNAJC28, DNAJC3, DNAJC30, DNAJC4, DNAJC5, DNAJC5G, DNAJC6, DNAJC7, DNAJC8, DNAJC9, DNAL1, DNAL4, DNASE1, DNASE1L1, DNASE1L2, DNASE1L3, DNASE2, DNASE2B, DND1, DNER, DNHD1, DNLZ, DNM1, DNM1L, DNM2,
DNM3, DNMBP, DNMT1, DNMT3A, DNMT3B, DNPEP, DNPH1, DNTT, DNTTIP1, DNTTIP2, DOC2A, DOC2B, DOCK1, DOCK10, DOCK11, DOCK2, DOCK3, DOCK4, DOCK5, DOCK6, DOCK7, DOCK8, DOCK9, DOHH, DOK1,
DOK2, DOK3, DOK4, DOK5, DOK6, DOK7, DOLK, DOLPP1, DONSON, DOP1A, DOP1B, DORIP1, DOT1L, DPAGT1, DPCD, DPEP1, DPEP2, DPEP3, DPF1, DPF2, DPF3, DPH1, DPH2, DPH3, DPH5,
DPH6, DPH7, DPM1, DPM2, DPM3, DPP10, DPP3, DPP4, DPP6, DPP7, DPP8, DPP9, DPY19L1, DPY19L2, DPY19L3, DPY19L4, DPY30, DPYD, DPYS, DPYSL2, DPYSL3, DPYSL4, DPYSL5, DQX1, DR1,
DRAM1, DRAM2, DRAP1, DRAXIN, DRC1, DRC10, DRC11, DRC11L, DRC12, DRC2, DRC3, DRC4, DRC5, DRC7, DRC8, DRC9, DRD1, DRD2, DRD3, DRD4, DRG1, DRG2, DRGX, DRICH1, DROSHA,
DRP2, DSC2, DSC3, DSCAM, DSCAML1, DSCC1, DSCR8, DSE, DSEL, DSG2, DSN1, DSP, DST, DSTN, DSTYK, DTD1, DTD2, DTHD1, DTL, DTNA, DTNB, DTNBP1, DTWD1, DTWD2, DTX1,
DTX2, DTX3, DTX3L, DTX4, DTYMK, DUOX1, DUOX2, DUOXA1, DUOXA2, DUS1L, DUS2, DUS3L, DUS4L, DUSP1, DUSP10, DUSP11, DUSP12, DUSP13B, DUSP14, DUSP15, DUSP16, DUSP18, DUSP19, DUSP2, DUSP22,
DUSP23, DUSP26, DUSP28, DUSP3, DUSP4, DUSP5, DUSP6, DUSP7, DUSP8, DUSP9, DUT, DVL1, DVL2, DVL3, DXO, DYDC1, DYDC2, DYM, DYNAP, DYNC1H1, DYNC1I1, DYNC1I2, DYNC1LI1, DYNC1LI2, DYNC2H1,
DYNC2I1, DYNC2I2, DYNC2LI1, DYNLL1, DYNLL2, DYNLRB1, DYNLRB2, DYNLT1, DYNLT2, DYNLT2B, DYNLT3, DYNLT4, DYNLT5, DYRK1A, DYRK1B, DYRK2, DYRK3, DYRK4, DYSF, DZANK1, DZIP1, DZIP1L, DZIP3, E2F1, E2F2,
E2F3, E2F4, E2F5, E2F6, E2F7, E2F8, E4F1, EAF1, EAF2, EAPP, EARS2, EBAG9, EBF1, EBF2, EBF3, EBF4, EBI3, EBNA1BP2, EBP, EBPL, ECD, ECE1, ECE2, ECH1, ECHDC1,
ECHDC2, ECHDC3, ECHS1, ECI1, ECI2, ECM1, ECM2, ECPAS, ECRG4, ECSCR, ECSIT, ECT2, ECT2L, EDA, EDAR, EDARADD, EDC3, EDC4, EDDM13, EDEM1, EDEM2, EDEM3, EDF1, EDIL3, EDN1,
EDN2, EDNRA, EDNRB, EDRF1, EEA1, EED, EEF1A1, EEF1A2, EEF1AKMT1, EEF1AKMT2, EEF1AKMT3, EEF1AKMT4, EEF1AKMT4-ECE2, EEF1B2, EEF1D, EEF1E1, EEF1E1-BLOC1S5, EEF1G, EEF2, EEF2K, EEF2KMT, EEFSEC, EEIG1, EEIG2, EEPD1,
EFCAB10, EFCAB11, EFCAB12, EFCAB13, EFCAB14, EFCAB3, EFCAB5, EFCAB6, EFCAB7, EFCC1, EFEMP1, EFEMP2, EFHB, EFHC1, EFHC2, EFHD1, EFHD2, EFL1, EFNA1, EFNA2, EFNA3, EFNA4, EFNA5, EFNB1, EFNB2,
EFNB3, EFR3A, EFR3B, EFS, EFTUD2, EGF, EGFL7, EGFL8, EGFLAM, EGFR, EGLN1, EGLN2, EGLN3, EGR1, EGR2, EGR3, EGR4, EHBP1, EHBP1L1, EHD1, EHD2, EHD3, EHD4, EHHADH, EHMT1,
EHMT2, EI24, EID1, EID2, EID2B, EID3, EIF1, EIF1AD, EIF1AX, EIF1B, EIF2A, EIF2AK1, EIF2AK2, EIF2AK3, EIF2AK4, EIF2B1, EIF2B2, EIF2B3, EIF2B4, EIF2B5, EIF2D, EIF2S1, EIF2S2, EIF2S3, EIF2S3B,
EIF3A, EIF3B, EIF3D, EIF3E, EIF3F, EIF3G, EIF3H, EIF3I, EIF3J, EIF3K, EIF3L, EIF3M, EIF4A1, EIF4A2, EIF4A3, EIF4B, EIF4E, EIF4E1B, EIF4E2, EIF4E3, EIF4EBP1, EIF4EBP2, EIF4EBP3, EIF4ENIF1, EIF4G1,
EIF4G2, EIF4G3, EIF4H, EIF5, EIF5A, EIF5A2, EIF5B, EIF6, EIPR1, ELAC1, ELAC2, ELANE, ELAPOR1, ELAPOR2, ELAVL1, ELAVL3, ELAVL4, ELF1, ELF2, ELF3, ELF4, ELF5, ELFN1, ELFN2, ELK1,
ELK3, ELK4, ELL, ELL2, ELL3, ELMO1, ELMO2, ELMO3, ELMOD1, ELMOD2, ELMOD3, ELN, ELOA, ELOB, ELOC, ELOF1, ELOVL1, ELOVL2, ELOVL3, ELOVL4, ELOVL5, ELOVL6, ELOVL7, ELP1, ELP2,
ELP3, ELP4, ELP5, ELP6, ELSPBP1, EMB, EMC1, EMC10, EMC2, EMC3, EMC4, EMC6, EMC7, EMC8, EMC9, EMCN, EMD, EME1, EME2, EMG1, EMID1, EMILIN1, EMILIN2, EMILIN3, EML1,
EML2, EML3, EML4, EML5, EML6, EMP1, EMP2, EMP3, EMSY, EMX1, EMX2, EN1, EN2, ENAH, ENC1, ENDOD1, ENDOG, ENDOU, ENDOV, ENG, ENGASE, ENHO, ENKD1, ENKUR, ENO1,
ENO2, ENO3, ENO4, ENOPH1, ENOSF1, ENOX1, ENOX2, ENPP1, ENPP2, ENPP3, ENPP4, ENPP5, ENPP6, ENPP7, ENSA, ENTHD1, ENTPD2, ENTPD3, ENTPD4, ENTPD5, ENTPD6, ENTPD7, ENTPD8, ENTR1, ENTREP1,
ENTREP2, ENTREP3, ENY2, EOGT, EOLA1, EOLA2, EOMES, EP300, EP400, EP400P1, EPAS1, EPB41, EPB41L1, EPB41L2, EPB41L3, EPB41L4A, EPB41L4B, EPB41L5, EPB42, EPC1, EPC2, EPCAM, EPCIP, EPDR1, EPG5,
EPGN, EPHA1, EPHA10, EPHA2, EPHA3, EPHA4, EPHA5, EPHA6, EPHA7, EPHA8, EPHB1, EPHB2, EPHB3, EPHB4, EPHB6, EPHX1, EPHX2, EPHX3, EPHX4, EPM2A, EPM2AIP1, EPN1, EPN2, EPN3, EPO,
EPOP, EPOR, EPPK1, EPRS1, EPS15, EPS15L1, EPS8, EPS8L1, EPS8L2, EPS8L3, EPSTI1, ERAL1, ERAP1, ERAP2, ERAS, ERBB2, ERBB3, ERBB4, ERBIN, ERC1, ERC2, ERCC1, ERCC2, ERCC3, ERCC4,
ERCC5, ERCC6, ERCC6L, ERCC6L2, ERCC8, EREG, ERF, ERFE, ERFL, ERG, ERG28, ERGIC1, ERGIC2, ERGIC3, ERH, ERI1, ERI2, ERI3, ERICH1, ERICH3, ERICH4, ERICH5, ERICH6, ERICH6B, ERLEC1,
ERLIN1, ERLIN2, ERLN, ERMAP, ERMARD, ERMN, ERMP1, ERN1, ERN2, ERO1A, ERO1B, ERP27, ERP29, ERP44, ERRFI1, ERV3-1, ERVFRD-1, ERVK3-1, ERVMER34-1, ESAM, ESCO1, ESCO2, ESD, ESF1, ESM1,
ESPL1, ESPN, ESPNL, ESR1, ESR2, ESRP1, ESRP2, ESRRA, ESRRB, ESRRG, ESS2, ESYT1, ESYT2, ESYT3, ETAA1, ETF1, ETFA, ETFB, ETFBKMT, ETFDH, ETFRF1, ETHE1, ETNK1, ETNK2, ETNPPL,
ETS1, ETS2, ETV1, ETV2, ETV3, ETV3L, ETV4, ETV5, ETV6, ETV7, EVA1A, EVA1B, EVA1C, EVC, EVC2, EVI2A, EVI2B, EVI5, EVI5L, EVL, EVPL, EVPLL, EVX1, EVX2, EWSR1,
EXD1, EXD2, EXD3, EXO1, EXO5, EXOC1, EXOC1L, EXOC2, EXOC3, EXOC3L1, EXOC3L2, EXOC3L4, EXOC4, EXOC5, EXOC6, EXOC6B, EXOC7, EXOC8, EXOG, EXOSC1, EXOSC10, EXOSC2, EXOSC3, EXOSC4, EXOSC5,
EXOSC6, EXOSC7, EXOSC8, EXOSC9, EXPH5, EXT1, EXT2, EXTL1, EXTL2, EXTL3, EYA1, EYA3, EYA4, EYS, EZH1, EZH2, EZR, F10, F11R, F12, F13A1, F2, F2R, F2RL1, F2RL2,
F2RL3, F3, F5, F7, F8, F9, FA2H, FAABTP, FAAH, FAAH2, FAAP100, FAAP20, FAAP24, FABP3, FABP4, FABP5, FABP6, FADD, FADS1, FADS2, FADS3, FADS6, FAF1, FAF2, FAH,
FAHD1, FAHD2A, FAHD2B, FAIM, FAIM2, FAM107A, FAM107B, FAM110A, FAM110B, FAM110C, FAM110D, FAM111A, FAM111B, FAM114A1, FAM114A2, FAM117A, FAM117B, FAM120A, FAM120A2P, FAM120AOS, FAM120B, FAM120C, FAM124A, FAM124B, FAM131A,
FAM131B, FAM131C, FAM133A, FAM133B, FAM135A, FAM135B, FAM13A, FAM13B, FAM13C, FAM149A, FAM149B1, FAM151B, FAM156A, FAM161A, FAM161B, FAM162A, FAM162B, FAM163A, FAM163B, FAM167A, FAM167B, FAM168A, FAM168B, FAM169A, FAM170B,
FAM171A1, FAM171A2, FAM171B, FAM174A, FAM174B, FAM174C, FAM177A1, FAM178B, FAM180B, FAM181A, FAM181B, FAM182B, FAM184A, FAM184B, FAM185A, FAM186A, FAM186B, FAM187A, FAM193A, FAM193B, FAM194C, FAM199X, FAM204A, FAM20A, FAM20B,
FAM20C, FAM216A, FAM217A, FAM217B, FAM218A, FAM219A, FAM219B, FAM220A, FAM221A, FAM221B, FAM222A, FAM222B, FAM227A, FAM227B, FAM228A, FAM228B, FAM229A, FAM229B, FAM234A, FAM234B, FAM237A, FAM237B, FAM240B, FAM240C, FAM241A,
FAM241B, FAM24B, FAM32A, FAM3A, FAM3B, FAM3C, FAM3D, FAM43A, FAM43B, FAM47E, FAM50A, FAM50B, FAM53A, FAM53B, FAM53C, FAM76A, FAM76B, FAM78A, FAM78B, FAM81A, FAM81B, FAM86B1, FAM86C1P, FAM89A, FAM89B,
FAM8A1, FAM90A1, FAM91A1, FAM9A, FAM9B, FAM9C, FAN1, FANCA, FANCB, FANCC, FANCD2, FANCD2OS, FANCE, FANCG, FANCI, FANCL, FANCM, FANK1, FAP, FAR1, FAR2, FARP1, FARP2, FARS2, FARSA,
FARSB, FAS, FASN, FASTK, FASTKD1, FASTKD2, FASTKD3, FASTKD4, FASTKD5, FAT1, FAT2, FAT3, FAT4, FATE1, FAU, FAXC, FAXDC2, FBF1, FBH1, FBL, FBLIM1, FBLL1, FBLN1, FBLN2, FBLN5,
FBLN7, FBN1, FBN2, FBN3, FBP1, FBRS, FBRSL1, FBXL12, FBXL13, FBXL14, FBXL15, FBXL16, FBXL17, FBXL18, FBXL19, FBXL2, FBXL20, FBXL22, FBXL3, FBXL4, FBXL5, FBXL6, FBXL7, FBXL8, FBXL9P,
FBXO10, FBXO11, FBXO15, FBXO16, FBXO17, FBXO2, FBXO21, FBXO22, FBXO24, FBXO25, FBXO27, FBXO28, FBXO3, FBXO30, FBXO31, FBXO32, FBXO33, FBXO34, FBXO36, FBXO38, FBXO39, FBXO4, FBXO40, FBXO41, FBXO42,
FBXO43, FBXO44, FBXO45, FBXO46, FBXO47, FBXO48, FBXO5, FBXO6, FBXO7, FBXO8, FBXO9, FBXW11, FBXW2, FBXW4, FBXW5, FBXW7, FBXW8, FBXW9, FCAMR, FCAR, FCER1A, FCER1G, FCER2, FCF1, FCGR1BP,
FCGR2A, FCGRT, FCHO1, FCHO2, FCHSD1, FCHSD2, FCMR, FCN1, FCN2, FCN3, FCRL1, FCRL4, FCRL6, FCRLA, FCRLB, FCSK, FDFT1, FDPS, FDX1, FDX2, FDXACB1, FDXR, FECH, FEM1A, FEM1B,
FEM1C, FEN1, FER, FER1L5, FERMT1, FERMT2, FERMT3, FERRY3, FES, FETUB, FEV, FEZ1, FEZ2, FEZF1, FEZF2, FFAR1, FFAR2, FFAR3, FFAR4, FGD1, FGD2, FGD3, FGD4, FGD5, FGD6,
FGF1, FGF10, FGF11, FGF12, FGF13, FGF14, FGF16, FGF17, FGF18, FGF19, FGF20, FGF22, FGF23, FGF3, FGF4, FGF5, FGF6, FGF7, FGF8, FGF9, FGFBP2, FGFBP3, FGFR1, FGFR1OP2, FGFR2,
FGFR3, FGFR4, FGFRL1, FGGY, FGL1, FGL2, FGR, FH, FHAD1, FHDC1, FHIP1A, FHIP1B, FHIP2A, FHIP2B, FHIT, FHL1, FHL2, FHL3, FHOD1, FHOD3, FIBCD1, FIBIN, FIBP, FICD, FIG4,
FIGLA, FIGN, FIGNL1, FIGNL2, FILIP1, FILIP1L, FIMP1, FIP1L1, FIRRM, FIS1, FITM2, FIZ1, FJX1, FKBP10, FKBP11, FKBP14, FKBP15, FKBP1A, FKBP1B, FKBP2, FKBP3, FKBP4, FKBP5, FKBP6, FKBP7,
FKBP8, FKBP9, FKBPL, FKRP, FKSG49, FKSG59, FKTN, FLAD1, FLCN, FLI1, FLII, FLNA, FLNB, FLNC, FLOT1, FLOT2, FLRT1, FLRT2, FLT1, FLT3, FLT3LG, FLT4, FLVCR1, FLVCR2, FLYWCH1,
FLYWCH2, FMC1, FMN1, FMNL1, FMNL2, FMNL3, FMO1, FMO4, FMO5, FMOD, FMR1, FN1, FN3K, FN3KRP, FNBP1, FNBP1L, FNBP4, FNDC10, FNDC11, FNDC3A, FNDC3B, FNDC4, FNDC5, FNDC7, FNDC8,
FNIP1, FNIP2, FNTA, FNTB, FOCAD, FOLH1, FOLR2, FOLR3, FOS, FOSB, FOSL1, FOSL2, FOXA1, FOXA2, FOXA3, FOXB1, FOXB2, FOXC1, FOXC2, FOXD1, FOXD3, FOXF1, FOXH1, FOXI1, FOXI2,
FOXJ1, FOXJ2, FOXJ3, FOXK1, FOXK2, FOXL1, FOXL2, FOXL2NB, FOXL3, FOXM1, FOXN1, FOXN2, FOXN3, FOXN4, FOXO1, FOXO3, FOXO4, FOXO6, FOXP1, FOXP2, FOXP4, FOXQ1, FOXR1, FOXRED1, FOXRED2,
FOXS1, FPGS, FPGT, FPR1, FPR2, FPR3, FRA10AC1, FRAS1, FRAT1, FRAT2, FREM1, FREM2, FREM3, FREY1, FRG1, FRMD1, FRMD3, FRMD4A, FRMD4B, FRMD5, FRMD6, FRMD7, FRMD8, FRMPD1, FRMPD2,
FRRS1, FRS2, FRS3, FRY, FRYL, FRZB, FSAF1, FSBP, FSCN1, FSCN2, FSCN3, FSD1, FSD1L, FSD2, FSIP1, FSIP2, FST, FSTL1, FSTL3, FSTL4, FSTL5, FTCD, FTCDNL1, FTH1, FTHL17,
FTL, FTMT, FTO, FTSJ1, FTSJ3, FUBP1, FUBP3, FUCA1, FUCA2, FUNDC1, FUNDC2, FUOM, FURIN, FUS, FUT3, FUT4, FUT5, FUT6, FUT7, FUT8, FUZ, FXN, FXR1, FXR2, FXYD1,
FXYD2, FXYD3, FXYD5, FXYD6, FXYD7, FYB1, FYCO1, FYN, FYRD1, FYTTD1, FZD1, FZD2, FZD3, FZD4, FZD5, FZD6, FZD7, FZD8, FZD9, FZR1, G0S2, G2E3, G3BP1, G3BP2, G6PC2,
G6PC3, G6PD, GAA, GAB1, GAB2, GAB3, GAB4, GABARAP, GABARAPL1, GABARAPL2, GABBR1, GABBR2, GABPA, GABPB1, GABPB2, GABRA1, GABRA2, GABRA4, GABRA5, GABRA6, GABRB1, GABRB2, GABRB3, GABRE, GABRG3,
GABRP, GABRQ, GABRR1, GABRR2, GAD1, GAD2, GADD45A, GADD45B, GADD45G, GADD45GIP1, GADL1, GAK, GAL, GAL3ST1, GAL3ST2, GAL3ST4, GALC, GALE, GALK1, GALK2, GALM, GALNS, GALNT1, GALNT10, GALNT11,
GALNT12, GALNT13, GALNT14, GALNT15, GALNT16, GALNT17, GALNT18, GALNT2, GALNT3, GALNT4, GALNT6, GALNT7, GALNT9, GALNTL5, GALNTL6, GALP, GALR1, GALR2, GALR3, GALT, GAMT, GAN, GANAB, GANC, GAP43,
GAPDH, GAPDHS, GAPT, GAPVD1, GAR1, GAREM1, GAREM2, GARIN1B, GARIN2, GARIN5A, GARNL3, GARRE1, GARS1, GART, GAS1, GAS2, GAS2L1, GAS2L3, GAS6, GAS7, GASK1A, GASK1B, GAST, GATA1, GATA2,
GATA3, GATA4, GATA5, GATA6, GATAD1, GATAD2A, GATAD2B, GATB, GATC, GATD1, GATD3B, GATM, GBA1, GBA2, GBE1, GBF1, GBGT1, GBP1, GBP2, GBP3, GBP4, GBP5, GBX1, GBX2, GC,
GCA, GCAT, GCC1, GCC2, GCDH, GCFC2, GCG, GCGR, GCH1, GCHFR, GCK, GCKR, GCLC, GCLM, GCM2, GCN1, GCNA, GCNT1, GCNT2, GCSAM, GCSAML, GCSH, GDA, GDAP1, GDAP1L1,
GDAP2, GDE1, GDF1, GDF11, GDF15, GDF3, GDF5, GDF5-AS1, GDF6, GDF7, GDF9, GDI1, GDI2, GDNF, GDPD1, GDPD3, GDPD4, GDPD5, GDPGP1, GEM, GEMIN2, GEMIN4, GEMIN5, GEMIN6, GEMIN7,
GEMIN8, GEN1, GET1, GET3, GET4, GFAP, GFER, GFI1, GFI1B, GFM1, GFM2, GFOD1, GFOD2, GFPT1, GFPT2, GFRA1, GFRA2, GFRA3, GFRAL, GFUS, GFY, GGA1, GGA2, GGA3, GGACT,
GGCT, GGCX, GGH, GGN, GGNBP2, GGPS1, GGT1, GGT5, GGT7, GH1, GHDC, GHITM, GHR, GHRH, GHRHR, GHRL, GHSR, GID4, GID8, GIGYF1, GIGYF2, GIMAP1, GIMAP1-GIMAP5, GIMAP2, GIMAP4,
GIMAP5, GIMAP6, GIMAP7, GIMAP8, GIN1, GINM1, GINS1, GINS2, GINS3, GINS4, GIPC1, GIPC2, GIPC3, GIPR, GIT1, GIT2, GJA1, GJA3, GJA4, GJA5, GJB2, GJB3, GJB6, GJC1, GJC2,
GJC3, GJD2, GJD3, GJD4, GK, GK2, GK5, GKAP1, GLA, GLB1, GLB1L, GLB1L2, GLB1L3, GLCCI1, GLCE, GLDC, GLDN, GLE1, GLG1, GLI1, GLI2, GLI3, GLI4, GLIPR1, GLIPR1L1,
GLIPR1L2, GLIPR2, GLIS1, GLIS2, GLIS3, GLMN, GLMP, GLO1, GLOD4, GLOD5, GLP1R, GLP2R, GLRA1, GLRA2, GLRA3, GLRB, GLRX, GLRX2, GLRX3, GLRX5, GLS, GLS2, GLT8D1, GLT8D2, GLTP,
GLTPD2, GLUD1, GLUD2, GLUL, GLYAT, GLYATL1, GLYATL2, GLYCTK, GLYR1, GM2A, GMCL1, GMDS, GMEB1, GMEB2, GMFB, GMFG, GMIP, GML, GMNC, GMNN, GMPPA, GMPPB, GMPR, GMPR2, GMPS,
GNA11, GNA12, GNA13, GNA14, GNA15, GNAI1, GNAI2, GNAI3, GNAL, GNAO1, GNAQ, GNAS, GNAT1, GNAT2, GNAZ, GNB1, GNB1L, GNB2, GNB3, GNB4, GNB5, GNE, GNG10, GNG11, GNG12,
GNG13, GNG2, GNG3, GNG4, GNG5, GNG7, GNGT2, GNL1, GNL2, GNL3, GNL3L, GNMT, GNPAT, GNPDA1, GNPDA2, GNPNAT1, GNPTAB, GNPTG, GNS, GOLGA1, GOLGA2, GOLGA3, GOLGA4, GOLGA5, GOLGA6A,
GOLGA7, GOLGA7B, GOLGA8A, GOLGA8B, GOLGB1, GOLIM4, GOLM1, GOLM2, GOLPH3, GOLPH3L, GOLT1A, GOLT1B, GON4L, GON7, GOPC, GORAB, GORASP1, GORASP2, GOSR1, GOSR2, GOT1, GOT2, GP1BA, GP1BB, GP2,
GP5, GP6, GP9, GPA33, GPAA1, GPALPP1, GPAM, GPANK1, GPAT3, GPAT4, GPATCH1, GPATCH11, GPATCH2, GPATCH2L, GPATCH3, GPATCH4, GPATCH8, GPBAR1, GPBP1, GPBP1L1, GPC1, GPC2, GPC3, GPC4, GPC5,
GPC6, GPCPD1, GPD1, GPD1L, GPD2, GPER1, GPHA2, GPHN, GPHRA, GPHRB, GPI, GPIHBP1, GPKOW, GPLD1, GPM6A, GPM6B, GPN1, GPN2, GPN3, GPNMB, GPR101, GPR107, GPR108, GPR12, GPR132,
GPR135, GPR137, GPR137B, GPR137C, GPR141, GPR143, GPR146, GPR148, GPR150, GPR151, GPR153, GPR155, GPR156, GPR157, GPR158, GPR15LG, GPR160, GPR161, GPR162, GPR17, GPR173, GPR174, GPR176, GPR18, GPR180,
GPR183, GPR19, GPR20, GPR21, GPR25, GPR27, GPR3, GPR34, GPR35, GPR37, GPR37L1, GPR39, GPR4, GPR55, GPR6, GPR62, GPR63, GPR65, GPR68, GPR75, GPR78, GPR83, GPR84, GPR85, GPR87,
GPR88, GPRASP1, GPRASP2, GPRASP3, GPRC5A, GPRC5B, GPRC5C, GPRIN1, GPRIN2, GPRIN3, GPS1, GPS2, GPSM1, GPSM2, GPSM3, GPT, GPT2, GPX1, GPX2, GPX3, GPX4, GPX5, GPX7, GPX8, GRAMD1A,
GRAMD1B, GRAMD1C, GRAMD2A, GRAMD2B, GRAMD4, GRAP2, GRB10, GRB14, GRB2, GRB7, GREB1, GREB1L, GREM1, GREM2, GRHL1, GRHL2, GRHL3, GRHPR, GRIA1, GRIA2, GRIA4, GRID1, GRID2, GRID2IP, GRIFIN,
GRIK1, GRIK3, GRIK4, GRIK5, GRIN1, GRIN2A, GRIN2B, GRIN2C, GRIN2D, GRIN3B, GRINA, GRIP1, GRIP2, GRIPAP1, GRK1, GRK2, GRK3, GRK4, GRK5, GRK6, GRM1, GRM2, GRM3, GRM4, GRM5,
GRM6, GRM7, GRM8, GRN, GRPEL1, GRPEL2, GRPR, GRSF1, GRTP1, GRWD1, GSAP, GSC, GSDMA, GSDMB, GSDMC, GSDMD, GSDME, GSE1, GSG1L, GSG1L2, GSK3A, GSK3B, GSKIP, GSN, GSPT1,
GSPT2, GSR, GSS, GSTA4, GSTCD, GSTK1, GSTM1, GSTM2, GSTM3, GSTM4, GSTM5, GSTO1, GSTO2, GSTP1, GSTT4, GSTZ1, GSX2, GTF2A1, GTF2A1L, GTF2A2, GTF2B, GTF2E1, GTF2E2, GTF2F1, GTF2F2,
GTF2H1, GTF2H2C, GTF2H3, GTF2H4, GTF2H5, GTF2I, GTF2IRD1, GTF2IRD2B, GTF3A, GTF3C1, GTF3C2, GTF3C3, GTF3C4, GTF3C5, GTF3C6, GTPBP1, GTPBP10, GTPBP2, GTPBP3, GTPBP4, GTPBP6, GTPBP8, GTSE1, GTSF1, GTSF1L,
GUCD1, GUCY1A1, GUCY1A2, GUCY1B1, GUCY2D, GUF1, GUK1, GULP1, GUSB, GVQW1, GVQW3, GXYLT1, GXYLT2, GYG1, GYG2, GYPC, GYS1, GYS2, GZF1, GZMA, GZMK, GZMM, H1-0, H1-1, H1-10,
H1-2, H1-3, H1-4, H1-5, H1-8, H2AC11, H2AC12, H2AC14, H2AC18, H2AC20, H2AC21, H2AC25, H2AC4, H2AC6, H2AC7, H2AJ, H2AX, H2AZ1, H2AZ2, H2BC11, H2BC12, H2BC13, H2BC14, H2BC15, H2BC17,
H2BC18, H2BC21, H2BC26, H2BC3, H2BC4, H2BC5, H2BC9, H2BW2, H3-3A, H3-4, H3-5, H3C1, H3C15, H4C1, H4C7, H6PD, HAAO, HABP2, HABP4, HACD1, HACD2, HACD3, HACD4, HACE1, HACL1,
HACL2, HADH, HADHA, HADHB, HAGH, HAGHL, HAL, HAMP, HAND1, HAND2, HAP1, HAPLN1, HAPLN2, HAPLN3, HAPLN4, HAPSTR1, HARBI1, HARS1, HARS2, HAS1, HAS2, HAS3, HASPIN, HAT1, HAUS1,
HAUS2, HAUS3, HAUS4, HAUS5, HAUS6, HAUS7, HAUS8, HAVCR1, HAVCR2, HAX1, HBA1, HBB, HBD, HBEGF, HBM, HBP1, HBQ1, HBS1L, HCAR1, HCAR2, HCAR3, HCCS, HCFC1, HCFC1R1, HCFC2,
HCK, HCLS1, HCN1, HCN2, HCN3, HCN4, HCRTR1, HCST, HDAC1, HDAC10, HDAC11, HDAC2, HDAC3, HDAC4, HDAC5, HDAC6, HDAC7, HDAC8, HDAC9, HDC, HDDC2, HDDC3, HDGF, HDGFL1, HDGFL2,
HDGFL3, HDHD2, HDHD3, HDHD5, HDIP1, HDLBP, HDX, HEATR1, HEATR3, HEATR4, HEATR5A, HEATR5B, HEATR6, HEBP1, HEBP2, HECA, HECTD1, HECTD2, HECTD3, HECTD4, HECW1, HECW2, HEG1, HELB, HELLS,
HELQ, HELT, HELZ, HELZ2, HEMGN, HEMK1, HEMK2, HENMT1, HEPH, HEPHL1, HERC1, HERC2, HERC3, HERC4, HERC5, HERC6, HERPUD1, HERPUD2, HES1, HES2, HES4, HES5, HES6, HES7, HESX1,
HEXA, HEXB, HEXD, HEXIM1, HEXIM2, HEY1, HEY2, HEYL, HFE, HFM1, HGD, HGF, HGFAC, HGH1, HGS, HGSNAT, HHAT, HHATL, HHEX, HHIP, HHIPL1, HHIPL2, HHLA1, HHLA2, HIBADH,
HIBCH, HIC1, HID1, HIF1A, HIF1AN, HIF3A, HIGD1A, HIGD1C, HIGD2A, HIGD2B, HIKESHI, HILPDA, HINFP, HINT1, HINT2, HINT3, HIP1, HIP1R, HIPK1, HIPK2, HIPK3, HIRA, HIRIP3, HIVEP1, HIVEP2,
HIVEP3, HJURP, HJV, HK1, HK2, HK3, HKDC1, HLA-A, HLA-B, HLA-C, HLA-DMA, HLA-DMB, HLA-DOA, HLA-DPA1, HLA-DPB1, HLA-F, HLCS, HLF, HLTF, HLX, HM13, HMBOX1, HMBS, HMCES, HMCN1,
HMCN2, HMG20A, HMG20B, HMGA1, HMGA2, HMGB1, HMGB2, HMGB3, HMGCL, HMGCLL1, HMGCR, HMGCS1, HMGCS2, HMGN1, HMGN2, HMGN3, HMGN4, HMGN5, HMGXB3, HMGXB4, HMHB1, HMMR, HMOX1, HMOX2, HMSD,
HMX2, HMX3, HNF1A, HNF1B, HNF4A, HNF4G, HNMT, HNRNPA0, HNRNPA1, HNRNPA1L2, HNRNPA2B1, HNRNPA3, HNRNPAB, HNRNPC, HNRNPD, HNRNPDL, HNRNPF, HNRNPH1, HNRNPH2, HNRNPH3, HNRNPK, HNRNPL, HNRNPLL, HNRNPM, HNRNPR,
HNRNPU, HNRNPUL1, HNRNPUL2, HNRNPUL2-BSCL2, HOATZ, HOGA1, HOMER1, HOMER2, HOMER3, HOMEZ, HOOK1, HOOK2, HOOK3, HOPX, HORMAD1, HORMAD2, HOXA1, HOXA10, HOXA11, HOXA13, HOXA2, HOXA3, HOXA4, HOXA5, HOXA6,
HOXA7, HOXA9, HOXB13, HOXB2, HOXB3, HOXB4, HOXB5, HOXB6, HOXB7, HOXB8, HOXB9, HOXC10, HOXC11, HOXC12, HOXC13, HOXC4, HOXC5, HOXC6, HOXC8, HOXC9, HOXD1, HOXD10, HOXD11, HOXD12, HOXD13,
HOXD3, HOXD4, HOXD8, HOXD9, HP, HP1BP3, HPCA, HPCAL1, HPCAL4, HPD, HPDL, HPF1, HPGD, HPN, HPRT1, HPS1, HPS3, HPS4, HPS5, HPS6, HPSE, HPSE2, HPX, HR, HRAS,
HRC, HRCT1, HRH1, HRH2, HRH3, HRH4, HRK, HROB, HS1BP3, HS2ST1, HS3ST1, HS3ST2, HS3ST3A1, HS3ST3B1, HS3ST4, HS3ST5, HS3ST6, HS6ST1, HS6ST2, HS6ST3, HSBP1, HSBP1L1, HSCB, HSD11B1, HSD11B1L,
HSD11B2, HSD17B1, HSD17B10, HSD17B11, HSD17B12, HSD17B14, HSD17B2, HSD17B3, HSD17B4, HSD17B6, HSD17B7, HSD17B8, HSD3B7, HSDL1, HSDL2, HSF1, HSF2, HSF2BP, HSF4, HSH2D, HSP90AA1, HSP90AB1, HSP90B1, HSPA12A, HSPA12B,
HSPA13, HSPA14, HSPA1A, HSPA1B, HSPA1L, HSPA2, HSPA4, HSPA4L, HSPA5, HSPA6, HSPA8, HSPA9, HSPB1, HSPB2, HSPB2-C11orf52, HSPB3, HSPB6, HSPB7, HSPB8, HSPB9, HSPBAP1, HSPBP1, HSPD1, HSPE1, HSPE1-MOB4,
HSPG2, HSPH1, HTATIP2, HTATSF1, HTD2, HTR1A, HTR1B, HTR1D, HTR1E, HTR2A, HTR3A, HTR3B, HTR3D, HTR4, HTR5A, HTR6, HTR7, HTRA1, HTRA2, HTRA3, HTT, HUNK, HUS1, HUWE1, HVCN1,
HYAL2, HYAL3, HYCC1, HYCC2, HYDIN, HYI, HYKK, HYLS1, HYOU1, HYPK, IAH1, IAPP, IARS1, IARS2, IBA57, IBTK, ICA1, ICA1L, ICAM1, ICAM2, ICAM3, ICAM4, ICAM5, ICE1, ICE2,
ICMT, ID1, ID2, ID3, ID4, IDE, IDH1, IDH2, IDH3A, IDH3B, IDH3G, IDI1, IDI2, IDNK, IDS, IDUA, IER2, IER3, IER3IP1, IER5, IER5L, IFFO1, IFFO2, IFI16, IFI27,
IFI27L1, IFI27L2, IFI30, IFI35, IFI44, IFI6, IFIH1, IFIT1, IFIT2, IFIT3, IFIT5, IFITM1, IFITM10, IFITM2, IFITM3, IFITM5, IFNA1, IFNA2, IFNA8, IFNAR1, IFNAR2, IFNGR1, IFNGR2, IFNL4, IFNLR1,
IFRD1, IFRD2, IFT122, IFT140, IFT172, IFT20, IFT22, IFT25, IFT27, IFT38, IFT43, IFT46, IFT52, IFT54, IFT56, IFT57, IFT70A, IFT70B, IFT74, IFT80, IFT81, IFT88, IFTAP, IGBP1, IGDCC3,
IGDCC4, IGF1, IGF1R, IGF2, IGF2BP1, IGF2BP2, IGF2BP3, IGF2R, IGFALS, IGFBP1, IGFBP2, IGFBP3, IGFBP4, IGFBP5, IGFBP6, IGFBP7, IGFBPL1, IGFL1, IGFL3, IGFL4, IGFLR1, IGFN1, IGHA2, IGHD1-1, IGHD5-12,
IGHD6-19, IGHE, IGHMBP2, IGHV1-18, IGHV1-2, IGHV1-24, IGHV1-3, IGHV3-13, IGHV3-38, IGHV3-66, IGHV3-7, IGHV4-39, IGHV6-1, IGHV7-81, IGKC, IGKV2-24, IGKV2-30, IGKV2D-40, IGKV3-11, IGKV6D-41, IGLC1, IGLJ2, IGLJ3, IGLJ4, IGLJ5,
IGLJ7, IGLL1, IGLV1-36, IGLV1-40, IGLV1-44, IGLV1-47, IGLV1-51, IGLV11-55, IGLV2-33, IGLV2-8, IGLV3-1, IGLV3-10, IGLV3-16, IGLV3-19, IGLV3-21, IGLV3-22, IGLV3-25, IGLV3-32, IGLV3-9, IGLV4-3, IGLV4-69, IGLV6-57, IGLV7-46, IGLV9-49, IGSF1,
IGSF10, IGSF11, IGSF21, IGSF22, IGSF23, IGSF3, IGSF5, IGSF8, IGSF9, IGSF9B, IK, IKBIP, IKBKB, IKBKE, IKBKG, IKZF1, IKZF2, IKZF3, IKZF4, IKZF5, IL10, IL10RA, IL10RB, IL11, IL11RA,
IL12A, IL12B, IL12RB1, IL12RB2, IL13, IL13RA1, IL13RA2, IL15, IL15RA, IL16, IL17B, IL17C, IL17D, IL17RA, IL17RB, IL17RC, IL17RD, IL17RE, IL17REL, IL18, IL18BP, IL18R1, IL18RAP, IL19, IL1A,
IL1B, IL1R1, IL1R2, IL1RAP, IL1RN, IL2, IL20, IL20RA, IL20RB, IL21R, IL22RA1, IL23A, IL23R, IL26, IL27, IL27RA, IL2RA, IL2RB, IL2RG, IL3, IL31RA, IL32, IL33R, IL34, IL36R,
IL38, IL3RA, IL40, IL4I1, IL4R, IL5, IL5RA, IL6, IL6R, IL6ST, IL7, IL7R, IL9R, ILDR1, ILDR2, ILF2, ILF3, ILK, ILKAP, ILRUN, IMMP1L, IMMP2L, IMMT, IMP3, IMP4,
IMPA1, IMPA2, IMPACT, IMPDH1, IMPDH2, IMPG1, INA, INAFM1, INAFM2, INAVA, INCA1, INCENP, INF2, ING1, ING2, ING3, ING4, ING5, INHA, INHBA, INHBB, INHBE, INIP, INKA1, INKA2,
INMT, INO80, INO80B, INO80B-WBP1, INO80C, INO80D, INO80E, INPP1, INPP4A, INPP4B, INPP5A, INPP5B, INPP5D, INPP5E, INPP5F, INPP5J, INPP5K, INPPL1, INS, INS-IGF2, INSC, INSIG1, INSIG2, INSL3, INSL6,
INSM1, INSM2, INSR, INSRR, INSYN1, INSYN2B, INTS1, INTS10, INTS11, INTS12, INTS13, INTS14, INTS15, INTS2, INTS3, INTS4, INTS5, INTS6, INTS6L, INTS7, INTS8, INTS9, INTU, INVS, IP6K1,
IP6K2, IP6K3, IPCEF1, IPMK, IPO11, IPO13, IPO4, IPO5, IPO7, IPO8, IPO9, IPPK, IQANK1, IQCB1, IQCC, IQCE, IQCF1, IQCH, IQCK, IQCM, IQCN, IQGAP1, IQGAP2, IQGAP3, IQSEC1
